Transcription factor: SOHLH1 (spermatogenesis and oogenesis specific basic helix-loop-helix 1)
Species: Homo sapiens
Database: ChEA3 tissue library, fibroblast
Content: genes co-expressed with the factor in samples of this tissue

Co-expressed genes (300):
OR6P1, SLC66A2P1, TRBV7-8, ABC9-43961700F1.1, OR2Z1, OR51S1, RP11-795A2.2, KRTAP6-3, OR5BR1P, OR6C2, RP11-54P19.1, OR4E1, PPP4R3C, ACTG1P22, MTND1P5, AGGF1P7, RP11-87O11.1, OR5H1, SLC6A5, OR51B8P, OR4P1P, TLX1, ECM1P1, CICP11, OR10J5,
CTC-429C10.7, DRD5P2, CENPIP1, CICP20, MTND4P23, SNX33P1, OR8G2P, RP11-535N6.2, MAP3K19, ABCC8, LHFPL7, UMOD, OR5B19P, SPATA31D5P, FAM90A12, SLC6A7, MTND4P31, OR2R1P, OR2Y1, RP11-404F10.6, APOA5, CTD-2355J17.2, GRK1, SLC9B1P2, IFNA21,
LPA, NLRP13, TRIM53AP, CBFA2T3, TRAV36DV7, ITIH6, RP11-314A15.3, RP11-321E2.8, CTC-344H19.6, OR1G1, C11orf42, KRTAP9-12P, SUPT20HL2, PAX5, ISX, CHST5, RNASEH2B, CCDC187, TMIGD1, CNTN2, MUC2, OR11H5P, RP11-265D19.8, RP11-643A5.1, RP13-359K18.1,
RP11-463J7.1, NENFP3, IGHV1OR15-9, MTND5P34, RP11-774G5.1, MTCYBP8, RP11-758H6.1, RP11-123G9.1, AF003529.2, RP11-107P7.2, OR5AQ1P, RP11-550A9.1, VN1R35P, ACTR3BP4, RPS2P25, IGHV3OR16-16, TCP11X2, CTC-394G3.2, TUBBP11, RP11-323K10.1, DEFB106A, VN1R66P, B4GALNT2P1, OR4C11, OTP,
ACTL9, HELT, RP5-1025A1.2, OR4K1, OR5M1, LARP1BP3, RP11-1109M24.15, RP11-566K19.8, RP1-164L12.1, RP11-60C6.3, RAC1P8, MTND3P5, RBMY1J, CDK2AP2P3, RP11-59E19.3, OR4D11, WBP1LP1, RP11-500M10.1, YRDCP3, OR8A3P, VN1R96P, GTF2IP3, OR7E25P, RP11-728D14.6, RP11-188P8.3,
OR5M8, RP11-468N14.09, GLDCP1, SSR1P1, TRAV14DV4, MTCO2P6, RP11-366N18.2, RP11-312A15.1, OR5M9, MAGEB16, OR5AP1P, SLC6A2, NKX6-3, RP11-377H23.1, RP11-90K18.1, SALL4P2, OR4A50P, FAM90A24, CROCCP1, CLDN17, TRAV8-3, RP11-382F24.1, MYCLP2, ZNF299P, OR10D3,
SCGB1D1, CTD-2197M16.1, RP11-113D6.3, NIPA2P1, SLC17A3, TRAV21, RP11-272P10.3, RP1-37N7.6, AC079355.1, OR1S2, RPGRIP1, RBM11P1, IGHV3OR16-12, KIR3DS1, OR10AG1, FAM90A2P, IFNNP, OR5D17P, SLC25A24P2, FAM166AP1, OR7E140P, AC098826.5, CLPTM1LP1, OR10G2, KRT125P,
RP11-366M4.19, NPAP1P4, RP11-402P6.2, RP11-146F11.3, OR52N3P, UGT1A12P, TRAV3, TRIM60P13, ZDHHC20P4, OR6B3, IGHV1OR21-1, GXYLT1P4, RP11-59D5__B.3, AHDC1, SPTA1, AC073055.2, VN2R1P, RP11-61D1.3, UGT2B25P, ZNF285CP, TRIM43CP, FABP9, NEK4P3, CACNG2, KRTAP10-7,
C2orf69P2, AC009299.4, MTCO1P1, OR6C3, IGKV2OR22-3, OR5AK2, RP11-81M19.1, RP4-552O12.1, DUX4L26, RESP18, RP11-815J4.5, MTCYBP20, RP11-703P11.1, RP11-266I3.9, CLDN25, RP11-275N1.3, RP11-529A4.15, RP11-338N12.1, GP9, IGHV3-57, CCDC166, CTD-3073N11.7, VN1R9P, RP11-589F4.2, KRTAP8-3P,
OR6B2, GPR6, OR4A43P, AC006022.4, OR13C8, SPZ1, IFNWP18, CTD-2564P9.3, OR4C14P, IGKV1-37, IGHEP1, AC062016.3, OR4A18P, DUX4L25, OR5L2, AC079776.6, AC016907.2, OR5BM1P, OR6C74, AC106883.1, CRYAA, TSPY10, OR4C15, RP11-983G14.2, RP11-127H13.1,
TRGV10, SYT9, MTND4P34, OR7E8P, IGHV3-42, WBP1LP11, EIF2AP4, KRTAP12-2, GLYATL3, RP11-813N20.2, RNASE9, AC012075.1, FAM90A6P, DUX4L20, DUX4L22, DUX4L23, DUX4L24, AGGF1P4, LRIT1, IGHV1OR15-3, MAGEA7P, AC016908.1, PRR35, OR4V1P, LCN6,
IGHV3OR16-7, RP11-554D14.1, ZNF114P1, CICP13, RP11-91K8.4, RP11-684B2.5, KRTAP4-6, FAM90A14, RP11-93B21.1, OR4G1P, KRTAP10-5, PDGFA, TNP2, FAM90A5, ANKRD26P2, MGAT2P2, MTND1P24, OR2M5, FNDC3CP, SLITRK2, RP11-646J21.7, OR10G4, GUCA2B, PRAMEF22, IL22RA2
